Disease: Catel Manzke syndrome
Species: Danio rerio
Database: Alliance of Genome Resources disease annotations
Description: A bone disease that is characterized by the Pierre Robin anomaly, which comprises cleft palate, glossoptosis, and micrognathia, and a unique form of bilateral hyperphalangy in which there is an accessory bone inserted between the second metacarpal and its corresponding proximal phalanx, resulting in radial deviation of the index finger and that has material basis in homozygous or compound heterozygous mutation in the TGDS gene on chromosome 13q32.
Identifier: DOID:0081122
Synonyms: CATMANS; hyperphalangy-clinodactyly of index finger with Pierre Robin syndrome; Index Finger Anomaly With Pierre Robin Syndrome; MICROGNATHIA DIGITAL SYNDROME; Palatodigital syndrome, Catel-Manzke type; Pierre Robin syndrome with hyperphalangy and clinodactyly
Parent terms: is a bone disease; is a Weissenbacher-Zweymuller syndrome; is a Congenital Hand Deformities
Evidence codes: IEA electronic annotation; TAS traceable author statement

Associated genes (1):
- tgds (TDP-glucose 4,6-dehydratase): implicated via orthology, IEA based on TGDS (Hsa), Tgds (Mmu) | implicated, TAS PMID:41159851
